GO term: small protein activating enzyme binding
Species: Gallus gallus
Database: Gene Ontology annotations
Description: Binding to a small protein activating enzyme, such as ubiquitin-activating enzyme.
Identifier: GO:0044388
Parent terms: is a enzyme binding
Aspect: molecular function
Evidence codes: IEA electronic annotation

Genes annotated directly (3):
- PARK7 (Parkinsonism associated deglycase): enables, IEA
- UBA2 (ubiquitin like modifier activating enzyme 2): enables, IEA
- UBE2I (ubiquitin conjugating enzyme E2 I): enables, IEA
